Organism: Homo sapiens
Source: DSigDB
Evidence: PubChem bioassay activity

Targets (2):
- TDP1 (tyrosyl-DNA phosphodiesterase 1): Potency 21.136 uM; Potency 26.6086 uM
- CYP3A4 (cytochrome P450 family 3 subfamily A member 4): Potency 31.6228 uM

Compound: ST057150
